Organism: Candida dubliniensis CD36
Source: Gene Ontology annotations
Aspect: cellular component
Evidence codes: IEA electronic annotation

Genes annotated directly (2):
- FUM11 (fumarase): part of, IEA
- FUM12 (Fum12p): part of, IEA

Further genes annotated to more specific terms (1):
- KGD2 (alpha-ketoglutarate dehydrogenase)

GO term: tricarboxylic acid cycle heteromeric enzyme complex
Any of the heteromeric enzymes that act in the TCA cycle.
Identifier: GO:0045239
Synonyms: TCA cycle enzyme complex
Parent terms: is a catalytic complex; part of cytoplasm
Child terms with annotated genes: oxoglutarate dehydrogenase complex (1)
